PMC3766266-1476-4598-12-70-S2.xlsx-Wang 14 down-Gene ID
Homo sapiens, Enrichr library Rummagene signatures

Study: PMC3766266
Set type: gene sets mined from supplementary tables of open-access papers
Resource: https://rummagene.com/

Labelled down (967):
MXD4, CLIP1, ADCY1, PLAGL2, GREB1, ZNF428, ZSCAN26, CTNNBIP1, YWHAE, FBXO21, DDC, ZBTB20, NACAD, PHOX2B, RUNDC3B, BBS9, MDC1, NELFA, H4C5, OGDH, TENT4A, WDR18, ZNF292, MAGI2, CCT6A,
HNRNPDL, NCOA6, TRIM28, ZNF718, SNRPE, DCTN1, JUP, PHF2, ADNP, GEMIN4, HNRNPA3, SLC6A2, SRSF2, NEMP1, DIDO1, KDELR2, BRD8, SPAG5, RBM14, CS, DHX30, MATCAP2, LSM5, POM121B, CDKN1C,
ELF2, CD160, RAPGEF2, MCM5, MCM4, RIMS3, PPM1D, CSNK1E, ZFHX3, HIRIP3, HMGA1, TCAF1, UBTF, ATXN1, DBH, TCF12, POGZ, RPRD2, SMARCC2, FOXK2, SUPT4H1, UNG, HDAC2, TSPYL5, MFAP3,
ERC1, TOP2A, EIF2AK1, CCT7, MTMR3, TRIB2, DLC1, RBPJ, IGSF3, PPP1CC, NCAM1, JARID2, TLE4, SCRIB, PRPF3, CAMTA1, GATA3, SRI, TRO, GABARAP, HELZ, ZNF728, FOXO3, DCK, CAND2,
IDH3B, SLCO3A1, TRIM13, NEK1, PRKCZ, PUM2, SNRPA1, DIS3, MZF1, XPO1, CREB1, CETN3, TUT4, MARCKSL1, MPPED2, LRRTM2, DZIP3, STX12, STARD7, RBFOX2, CRMP1, APBA2, PAN2, KHSRP, MCM3,
NVL, CCT2, ACADM, PAIP1, FEN1, DCTN2, TCF7L2, UBE2V2, ZBTB18, CNOT2, RBM4, OTUD3, SH3GLB1, SCN2A, CHD9, ANKS1A, ZNF716, SRSF7, CHGA, TRRAP, COPS3, H4C14, SRRM1, BRD3, KIAA0232,
SYF2, EDRF1, FOXJ3, JRK, ZNF142, PSMC3IP, LRPPRC, ASXL1, FNBP1L, SETDB1, CDC7, RAD1, TMF1, SEPHS1, KIF11, CYFIP2, HMGN2, ZNF90, ZNF490, INSM1, ZNF423, HNRNPA1L3, MPRIP, ALMS1, FYN,
POLR2J, EIF1AX, HINFP, H4C9, BLMH, INTS1, HNRNPM, PCMTD2, MAPRE1, TTI1, GPX7, PRKAB1, ZNF384, EZH2, ALDH3A2, TBCC, STIL, RNASEH2B, SORBS2, PABPN1, DOCK4, RBMX, MECP2, SHC2, UBE2I,
PAK3, CDK11B, SDF2, ACYP1, MED13, UBE2C, SFPQ, ZNF600, LRRC42, ATPAF2, GINS1, ERAL1, TOE1, SRPK1, TRAF4, CRK, HDAC5, PDS5A, DDX52, ERP44, MTA1, ADGRB3, H4C8, NPEPPS, PRKCB,
MPP3, ORAI2, PKIA, PRCC, ZNF821, YTHDC1, WDR45B, TFAM, APPBP2, NOS1AP, BCL9, PSIP1, FLAD1, CLK1, WIPI2, REV3L, COX11, ZNF3, CDK6, CTDNEP1, TARBP2, CASC3, UTP14C, KMT2A, PFAS,
MAGI1, WNK1, H4C3, ARL3, RNF144A, PTPRD, ZNF708, DCAF7, ARF5, EPB41L1, COG2, PTP4A2, SF3A3, TLK2, DOK4, MCF2L, MPHOSPH9, TPTEP2-CSNK1E, BAZ2B, PSPH, GNAQ, CELF1, GFRA2, NUP62, METAP2,
TMOD1, H2AZ2, PRR3, ELP1, BOP1, RNF44, NUCLEOLIN, PSMF1, HLTF, TBC1D30, TNPO3, SART3, NUP133, MAP7, ATAD2B, YBX1, HSF2, KDM3B, RPS19, TDG, GNAI1, ILF2, EIF1, CNOT9, SNRPA,
HOXC4, SUGP2, SPEG, MTMR1, POLR2A, POLDIP3, RAD21, MAPK7, RND2, GTF3C2, PA2G4, EIF4A3, TTK, MFAP1, PIK3R1, GAB4, CHD4, KIAA0930, CPEB3, APEX1, RFC4, ADGRB2, EPN2, RANBP2, ADGRL1,
DUSP8, BAG6, TOPBP1, OTUD4, EPHA5, ILF3, SCAF8, C2CD3, H4C6, POLR2B, MAB21L1, KLF7, TRIM33, ZC3H13, FOXJ2, FOXN3, FSCN1, KCNQ2, CKAP5, CLMN, IPO5, GTF2IRD2B, CDKN1B, PPP1R8, BAZ2A,
ZNF32, ZBTB43, SETBP1, POLR2J2, RBM10, PSMA2, TAF4, SMC3, RPS8, DNAJC9, GOSR1, SPECC1L, ZNF493, SMAD1, ITGAE, TLN2, PPP2R5E, MCM2, NDUFA6, KDM6B, CNOT4, ISL1, MEST, ZNF318, UBR5,
KCNB1, SPAST, PSMD3, BPTF, NRCAM, ZNF189, OGG1, RAB6B, GABRB3, PRRC2B, ZNF184, EIF3B, FLRT1, KIF3C, EEF1G, ZZZ3, SMARCA4, PRIM2, CAMK2G, CAMLG, TARDBP, PCGF2, ZNF652, SLC1A2, MAD2L1,
BGLAP, YWHAQ, ING3, COX20, ZBTB39, RALGPS1, LEPROTL1, BUB1B, NEDD4L, SNRPF, SAXO6, DBN1, PRKX, H4C12, LRRN3, GPATCH8, TOMM20, SALL2, SATB1, PYGB, ZKSCAN7, PHB2, KLHL9, PAFAH1B3, SNRNP200,
MED24, ZNF24, LMNB2, HNRNPR, MTSS1, PIAS1, ZNF136, MTMR9, VEZF1, SMARCC1, BASP1, PROX1, HNRNPU, RBBP5, CIC, NDC80, PEX1, B4GALT2, UTP14A, IDH2, DFFA, DHPS, SMYD2, KDM5B, GRIK5,
ZNF880, ATP9A, SMC1A, CEP68, ZNF852, CDK11A, H4C13, CLASP1, HECTD4, VRK1, PCBP4, HNRNPA0, LUC7L3, NELL2, ZWINT, CKS1B, NCAPD3, HNRNPA1, HARS2, SNX4, ZBTB5, TTF1, GCGR, NCOA1, MACROH2A1,
GDI1, STAG1, MARK3, USP24, SF3B1, PTTG1, DNM1L, HMX1, ANP32CP, SUPT6H, EIF1AY, HIVEP2, PASK, ZNF623, ELAVL4, POLA1, LMNB1, NPFF, FUBP1, DGKD, NREP, KHDRBS1, SRSF3, CTPS1, NASP,
ACVR2B, FADS1, ICA1, KAT6B, AKAP9, ANKRD46, RFTN1, TFAP4, SRSF9, H4C16, CD24, GCN1, TMCC1, LMO1, RRM1, BRF1, EEF1A2, CDH22, TSPAN5, TMEFF1, CUX1, TEAD1, RTCB, MTMR4, NXF1,
TFCP2, SRP72, TIA1, KLHL23, PBX1, NAP1L4, UBE2E3, CHAF1A, RPL4, KDM1A, ARHGEF11, SMN2, RPLP0P6, CCNT2, INPP5K, IGF2BP3, EIF4B, CNTFR, ZCCHC14, NSD2, POM121, RPL5, SCAPER, SRSF6, MLXIP,
KRT10, EHMT2, RPS3, AKT3, TRIM2, CBFA2T2, NIPSNAP1, SOX4, NUP205, LIAS, FAM168B, FAM171A1, UBXN7, MSH6, SMIM8, ZNF117, RFC2, SMARCA5, MPDU1, NOL4, MYT1, ZMYM4, RNF167, EXOSC8, NONO,
GAB2, PALM, RPL38, H4C2, RHOBTB3, POLB, HIP1, ZBTB22, MARCHF6, BBIP1, AKAP6, DHFR, PIK3R3, ZNF726, DHFR2, HMGN1, CPSF4, RO60, H4C4, ADH5, CXADR, CASK, GLOD4, SLC4A7, RMND5A,
VGLL4, SCYL3, STMN1, BRD2, AGTPBP1, DCTN3, GNE, NUMA1, COIL, PPP2R1A, BMPR1A, IPO9, SRSF4, TAF7, YPEL1, POU2F1, PPM1G, LARP7, FRG1, TSPOAP1, SNRNP40, NCAPD2, USP33, ZNF595, SPEN,
MKRN1, RIMBP2, UBXN2B, ACTL6B, FUS, BTBD2, USP22, GSE1, MSANTD3-TMEFF1, PRRC2C, BRSK2, RETREG3, DYNLT1, DPP6, MACF1, EPM2AIP1, RBMS1, ZNF670, SLC4A8, STK38, HTATSF1, KLHL20, KBTBD2, RPL3, CDC42EP4,
CTNND1, NOP56, SUZ12, CDC6, ZC3H11A, LIG1, TFDP3, GRM8, SMARCE1, ZC3H4, ZC3H14, NFYB, SMARCD1, FER, U2SURP, AKR1B1, DCP2, TPX2, RNPS1, SRGAP3, CHTOP, SETSIP, SFSWAP, PTMA, SEMA6C,
AFAP1, CHRNA3, FAN1, CAMK2B, DLG5, ZKSCAN1, DHX57, KAT6A, SMN1, KIF14, NISCH, ACVR2A, MKI67, CYTH1, XPO7, SYNE2, MYL6B, CCNB2, POLR2J3, MED13L, CCNB1, ULK1, PRUNE1, BRD1, TIMELESS,
RPL22, AKAP1, GRIA2, ORC5, NUP88, CLEC16A, SIAH1, ELAVL2, ABI2, CSRNP2, CHST1, NIPBL, RUNX1T1, VHL, IK, PARP1, CDC25A, FAM193A, TNFAIP1, CTCF, C2CD5, CDC23, RNF115, TET3, UBE3A,
SLC18A2, ADD1, MARCHF7, BRAP, ELOVL2, ADGRL3, CHERP, AURKB, SPOP, APC2, CDKN2C, ADGRA3, PHF21A, ZNF732, ST8SIA1, H2AX, KIAA0408, TTC28, PRPF8, TMEM11, NSFL1C, HRK, PQBP1, CADM1, NUDT1,
ANP32A, BCLAF1, ST7, GNA11, KIF2C, SS18L1, MBOAT2, RBM14-RBM4, RPL19, RSBN1, CBX5, KIF3B, ASPHD1, UBAP2L, TFDP1, HMGB2, DNMT1, TAF5, DDX23, ATP2A2, LBR, FOXM1, SENP3, ZBTB14, DIXDC1,
KBTBD11, USP1, BAZ1B, MSH2, SET, PATZ1, BMI1, TUBB2B, ZBED4, ZNF248, SP3, ATP8A1, AUTS2, ULK2, AGAP1, KCNG1, TRA2A, BPHL, KIF22, BTBD3, PHF20, OSBPL8, RANBP1, SPOCK1, PTPN4,
H2AZ1, CASP3, MMD, SSRP1, PWP1, CTBP2, HCFC1, XRCC5, VPS72, STAU1, ALDH7A1, TCF4, CHD3, POLA2, BRCA1, CHST10, H1-0, CORO2A, BICD1, SETD2, NFYC, RPA1, MTF2, MAOA, NEURL1,
RPLP0, CAND1, EWSR1, RTF1, CENPF, KIDINS220, CDK19, CCT3, MED1, POM121C, DIP2C, SNRPB, ZNF250, PAK5, MCM7, JUN, KIF5C, TOX3, MCM6, PLXNC1, TYMS, CNTNAP2, IFRD1, PRPSAP1, ADRB2,
DICER1, SYT11, PRPSAP2, RPL18, HDGF, USP7, PCLAF, NTRK1, MXI1, PCNX2, BCL7A, PTPRF, CREBBP, ZNF212, ZFP37, ZNF629, RAE1, RGS7, LONP2, TATDN2, CCND1, PARP2, RAD51C, PRIM1, TFAP2B,
UCKL1, ECPAS, SP2, ERCC3, TAF11, ESPL1, CSE1L, TSTD2, DLGAP4, CLGN, RERE, EP400, HIP1R, ZC3H11B, RLF, FUT9, HNRNPA1L2, STAC, ARHGAP35, HOXD3, HNRNPAB, RAMP3, PRKY, RBM5, MYBL2,
SMG7, ACTG1, PBX3, ATF2, H4C11, H4C15, CDC25B, PTPRN2, KDM4A, SNW1, PTTG2, H4C1, CIRBP, PPP2R3A, DNAJB6, WASF1, AQR, CACNB3, ZNF804A, SARM1, CCNE2, GTF2IRD2, PTTG3P, PCNA, CILK1,
NUP188, ARIH2, SPAG9, SUMO2, SLC29A1, PTOV1, PRPF6, SMARCB1, MKRN4P, PRKRA, TMEM151B, EFNB3, SH2B2, PIP4K2B, POLR2D, TUBA1A, ZHX2, TOPORS, HIC2, CCNG2, PRRC2A, MEIS1, FANCG, TOP2B, CCNI,
RSRC2, CBX1, ZNF22, DYNC1I2, GNAZ, EP300, ZMIZ1, DHX9, H1-10, TUG1, HNRNPH3, DCX, GATA2, COMMD3-BMI1, ZNF124, TAF6, ZNHIT3
